Organism: Mus musculus
Source: Alliance of Genome Resources curated wild-type expression
Aspect: anatomical structure

Genes expressed here (144):
- Nos1 (nitric oxide synthase 1, neuronal): (TS27, immunohistochemistry) PMID:22262671
- Auts2 (autism susceptibility candidate 2): (TS28, RNA in situ) PMID:19948250
- Prmt8 (protein arginine N-methyltransferase 8): (TS28, immunohistochemistry) PMID:19576965; (TS28, RNA in situ) PMID:17512914
- Nav2 (neuron navigator 2): (TS27, RNA in situ) PMID:21419114
- Pafah1b1 (platelet-activating factor acetylhydrolase, isoform 1b, subunit 1): (TS28, RNA in situ) PMID:22522921
- Lmx1a (LIM homeobox transcription factor 1 alpha): (TS26, immunohistochemistry) PMID:38970393
- Epha4 (Eph receptor A4): (TS27, immunohistochemistry) PMID:10495276; (TS27, immunohistochemistry) PMID:14516691; 2 more
- Unc5d (unc-5 netrin receptor D): (TS24, RNA in situ) PMID:23457482
- Rgma (repulsive guidance molecule family member A): (TS24, immunohistochemistry) PMID:23457482; (TS24, RNA in situ) PMID:23457482
- Nr2f2 (nuclear receptor subfamily 2, group F, member 2): (TS27, RNA in situ) PMID:10473129
- Elmo1 (engulfment and cell motility 1): (TS28, RNA in situ) PMID:31521773
- C1ql3 (C1q-like 3): (TS28, RNA in situ) PMID:20525073
- Foxp2 (forkhead box P2): (TS27, immunohistochemistry) PMID:21935935; (TS28, immunohistochemistry) PMID:12687690; 2 more
- Efnb2 (ephrin B2): (TS27, immunohistochemistry) PMID:10495276
- Unc5c (unc-5 netrin receptor C): (TS24, RNA in situ) PMID:23457482
- Olig2 (oligodendrocyte transcription factor 2): (TS24, immunohistochemistry) PMID:24594479
- Efnb1 (ephrin B1): (TS27, immunohistochemistry) PMID:10495276
- Fbxo41 (F-box protein 41): (TS28, knock-in reporter) PMID:26063905
- Fgf11 (fibroblast growth factor 11): (TS28, RNA in situ) PMID:10644718
- Trim2 (tripartite motif-containing 2): (TS28, knock-in reporter) PMID:18687884; (TS28, RNA in situ) PMID:18687884
- Lnx1 (ligand of numb-protein X 1): (TS28, RNA in situ) PMID:11922143
- Gpr3 (G-protein coupled receptor 3): (TS28, knock-in reporter)
- Fgf12 (fibroblast growth factor 12): (TS28, RNA in situ) PMID:8790420
- Galnt17 (polypeptide N-acetylgalactosaminyltransferase 17): (TS28, RNA in situ) PMID:7808217
- Grin1 (glutamate receptor, ionotropic, NMDA1 (zeta 1)): (TS28, RNA in situ) PMID:7518474; (TS27, RNA in situ) PMID:7518474
- Epha5 (Eph receptor A5): (TS28, RNA in situ) PMID:9221918; (TS25, RNA in situ) PMID:9221918; 1 more
- Scrt1 (scratch family zinc finger 1): (TS27, RNA in situ) PMID:16773660
- Slc30a3 (solute carrier family 30 (zinc transporter), member 3): (TS28, RNA in situ) PMID:12401442
- Nova1 (NOVA alternative splicing regulator 1): (TS27, immunohistochemistry) PMID:9789075
- Ahi1 (Abelson helper integration site 1): (TS28, immunohistochemistry) PMID:18785627; (TS27, immunohistochemistry) PMID:18785627
- Fgfr3 (fibroblast growth factor receptor 3): (TS27, RNA in situ) PMID:19544582; (TS28, RNA in situ) PMID:19544582
- Nwd1 (NACHT and WD repeat domain containing 1): (TS28, immunohistochemistry) PMID:30004576
- Unc5b (unc-5 netrin receptor B): (TS24, RNA in situ) PMID:23457482
- Ostf1 (osteoclast stimulating factor 1): (TS28, knock-in reporter) PMID:28936620
- Atxn7 (ataxin 7): (TS28, immunohistochemistry) PMID:12039035
- Kit (Kit proto-oncogene receptor tyrosine kinase): (TS28, RNA in situ) PMID:1811937
- Mecp2 (methyl CpG binding protein 2): (TS24, immunohistochemistry) PMID:11809720; (TS26, immunohistochemistry) PMID:11809720; 2 more
- Llgl1 (LLGL1 scribble cell polarity complex component): (TS22, immunohistochemistry) PMID:25050931
- Kirrel3 (kirre like nephrin family adhesion molecule 3): (TS27, RNA in situ) PMID:15908127
- Rimkla (ribosomal modification protein rimK-like family member A): (TS28, RNA in situ) PMID:21454531
- Cd164 (CD164 antigen): (TS28, RNA in situ) PMID:10491205
- Cdk5 (cyclin dependent kinase 5): (TS28, immunohistochemistry) PMID:10407039
- Cdh12 (cadherin 12): (TS28, RNA in situ) PMID:20723620
- Cdh11 (cadherin 11): (TS24, RNA in situ) PMID:8853994
- Ntng2 (netrin G2): (TS27, RNA in situ) PMID:11804778
- Cntn6 (contactin 6): (TS27, RNA in situ) PMID:10717476; (TS28, RNA in situ) PMID:10717476
- Epha7 (Eph receptor A7): (TS27, immunohistochemistry) PMID:10640695; (TS27, immunohistochemistry) PMID:10495276
- Map2 (microtubule-associated protein 2): (TS28, immunohistochemistry) PMID:17984326
- Nefh (neurofilament, heavy polypeptide): (TS27, RNA in situ) PMID:7720210; (TS28, RNA in situ) PMID:7720210
- Slitrk3 (SLIT and NTRK-like family, member 3): (TS28, RNA in situ) PMID:19924824
- Tbr1 (T-box brain transcription factor 1): (TS27, RNA in situ) PMID:7619531; (TS28, immunohistochemistry) PMID:19948250; 5 more
- Arhgap8 (Rho GTPase activating protein 8): (TS28, immunohistochemistry) PMID:41862576
- Klc3 (kinesin light chain 3): (TS28, immunohistochemistry) PMID:21592321
- Cadps (Ca2+-dependent secretion activator): (TS28, immunohistochemistry) PMID:16506193
- Igf1 (insulin-like growth factor 1): (TS26, RNA in situ) PMID:20596079
- Slc12a5 (solute carrier family 12, member 5): (TS26, RNA in situ) PMID:14648690; (TS27, RNA in situ) PMID:14648690; 2 more
- Scg5 (secretogranin V): (TS28, RNA in situ) PMID:7824189
- Tnmd (tenomodulin): (TS28, RNA in situ) PMID:11357195
- Jph3 (junctophilin 3): (TS28, RNA in situ) PMID:14559359
- Slitrk1 (SLIT and NTRK-like family, member 1): (TS28, RNA in situ) PMID:19924824
- Smarca1 (SNF2 related chromatin remodeling ATPase 1): (TS28, RNA in situ) PMID:11359880
- Nexmif (neurite extension and migration factor): (TS28, RNA in situ) PMID:22531377
- Plk1 (polo like kinase 1): (TS28, immunohistochemistry) PMID:36067731
- Epha2 (Eph receptor A2): (TS28, RNA in situ) PMID:7609620
- Dscam (DS cell adhesion molecule): (TS28, RNA in situ) PMID:9426258; (TS28, RNA in situ) PMID:12051741
- St8sia2 (ST8 alpha-N-acetyl-neuraminide alpha-2,8-sialyltransferase 2): (TS27, RNA in situ) PMID:9231707
- Cbln1 (cerebellin 1 precursor protein): (TS28, RNA in situ) PMID:16930405; (TS27, RNA in situ) PMID:16930405
- Calb1 (calbindin 1): (TS28, immunohistochemistry) PMID:18687884; (TS28, immunohistochemistry) PMID:10407039
- Adcy1 (adenylate cyclase 1): (TS28, RNA in situ) PMID:15844169
- Lhx9 (LIM homeobox protein 9): (TS24, RNA in situ) PMID:24405572; (TS28, RNA in situ) PMID:9880598
- Tspan5 (tetraspanin 5): (TS28, RNA in situ) PMID:11472858; (TS27, RNA in situ) PMID:11472858
- Ndp (Norrie disease (pseudoglioma) (human)): (TS28, knock-in reporter) PMID:21055480
- Kndc1 (kinase non-catalytic C-lobe domain (KIND) containing 1): (TS28, immunohistochemistry) PMID:17984326
- Rnf7 (ring finger protein 7): (TS22, knock-in reporter) PMID:30269386; (TS27, knock-in reporter) PMID:30269386
- Ntng1 (netrin G1): (TS27, RNA in situ) PMID:11804778
- Sorcs1 (sortilin-related VPS10 domain containing receptor 1): (TS27, RNA in situ) PMID:11201086
- Six3 (sine oculis-related homeobox 3): (TS27, RNA in situ) PMID:15973738
- Slitrk5 (SLIT and NTRK-like family, member 5): (TS28, RNA in situ) PMID:19924824
- Adk (adenosine kinase): (TS28, immunohistochemistry) PMID:33863781
- Nrg3 (neuregulin 3): (TS28, RNA in situ) PMID:9275162
- Usp25 (ubiquitin specific peptidase 25): (TS24, RNA in situ) PMID:10644437
- Gad1 (glutamate decarboxylase 1): (TS26, immunohistochemistry) PMID:21592321
- Mapk10 (mitogen-activated protein kinase 10): (TS28, RNA in situ) PMID:8717339
- Grin2a (glutamate receptor, ionotropic, NMDA2A (epsilon 1)): (TS27, RNA in situ) PMID:7518474; (TS28, RNA in situ) PMID:7518474
- Snca (synuclein, alpha): (TS22, immunohistochemistry) PMID:19885730; (TS26, immunohistochemistry) PMID:19885730; 2 more
- Acan (aggrecan): (TS28, immunohistochemistry) PMID:14550776
- Sema4f (sema domain, immunoglobulin domain (Ig), TM domain, and short cytoplasmic domain): (TS28, RNA in situ) PMID:21945643
- Hapln4 (hyaluronan and proteoglycan link protein 4): (TS28, RNA in situ) PMID:14550776; (TS28, immunohistochemistry) PMID:14550776
- Ttc3 (tetratricopeptide repeat domain 3): (TS28, RNA in situ) PMID:10473140
- Sox11 (SRY (sex determining region Y)-box 11): (TS24, RNA in situ) PMID:9632656
- Scrt2 (scratch family zinc finger 2): (TS27, RNA in situ) PMID:16773660
- Grin2b (glutamate receptor, ionotropic, NMDA2B (epsilon 2)): (TS27, RNA in situ) PMID:7518474; (TS28, RNA in situ) PMID:7518474
- Srgap3 (SLIT-ROBO Rho GTPase activating protein 3): (TS28, RNA in situ) PMID:19137586
- Kcnh6 (potassium voltage-gated channel, subfamily H (eag-related), member 6): (TS28, RNA in situ) PMID:14643686
- Nefm (neurofilament, medium polypeptide): (TS28, RNA in situ) PMID:7720210
- Ina (internexin neuronal intermediate filament protein, alpha): (TS28, RNA in situ) PMID:7720210
- Mapk4 (mitogen-activated protein kinase 4): (TS28, RNA in situ) PMID:20956558
- Psap (prosaposin): (TS28, RNA in situ) PMID:7992842
- Fam3c (FAM3 metabolism regulating signaling molecule C): (TS28, immunohistochemistry) PMID:27256505
- Mef2a (myocyte enhancer factor 2A): (TS28, immunohistochemistry) PMID:9013788
- Serpine2 (serine (or cysteine) peptidase inhibitor, clade E, member 2): (TS27, immunohistochemistry) PMID:8306878; (TS28, RNA in situ) PMID:8306878; 1 more
- Cyp17a1 (cytochrome P450, family 17, subfamily a, polypeptide 1): (TS26, immunohistochemistry) PMID:7588260
- Satb1 (special AT-rich sequence binding protein 1): (TS22, immunohistochemistry) PMID:22623674
- Reln (reelin): (TS25, RNA in situ) PMID:9182958; (TS27, RNA in situ) PMID:9182958; 2 more
- Efnb3 (ephrin B3): (TS27, immunohistochemistry) PMID:10495276
- Pou3f2 (POU domain, class 3, transcription factor 2): (TS24, immunohistochemistry) PMID:24594479
- Msi2 (musashi RNA-binding protein 2): (TS27, immunohistochemistry) PMID:11588182
- Kcnh7 (potassium voltage-gated channel, subfamily H (eag-related), member 7): (TS28, RNA in situ) PMID:14643686
- Unc5a (unc-5 netrin receptor A): (TS24, RNA in situ) PMID:23457482
- Adcy8 (adenylate cyclase 8): (TS28, RNA in situ) PMID:15844169
- Wnk2 (WNK lysine deficient protein kinase 2): (TS28, RNA in situ) PMID:21733846
- Acly (ATP citrate lyase): (TS28, knock-in reporter) PMID:14662765
- Npc1 (NPC intracellular cholesterol transporter 1): (TS28, RNA in situ) PMID:10936208
- Grin2d (glutamate receptor, ionotropic, NMDA2D (epsilon 4)): (TS27, RNA in situ) PMID:7518474; (TS28, RNA in situ) PMID:7518474
- Pcdh10 (protocadherin 10): (TS27, knock-in reporter) PMID:31891184; (TS25, knock-in reporter) PMID:31891184; 2 more
- Kitl (kit ligand): (TS28, RNA in situ) PMID:1811937
- Calu (calumenin): (TS28, immunohistochemistry) PMID:22178608
- Slitrk4 (SLIT and NTRK-like family, member 4): (TS28, RNA in situ) PMID:19924824
- Nefl (neurofilament, light polypeptide): (TS27, RNA in situ) PMID:7720210; (TS28, RNA in situ) PMID:7720210
- Lingo1 (leucine rich repeat and Ig domain containing 1): (TS28, immunohistochemistry) PMID:18186492; (TS27, immunohistochemistry) PMID:18186492
- Oprd1 (opioid receptor, delta 1): (TS25, RNA in situ) PMID:9502813
- Uchl1 (ubiquitin carboxy-terminal hydrolase L1): (TS28, knock-in reporter)
- Ebf3 (early B cell factor 3): (TS22, RNA in situ) PMID:9389446
- Esrrg (estrogen-related receptor gamma): (TS28, knock-in reporter)
- Cntn2 (contactin 2): (TS27, RNA in situ) PMID:12182881; (TS22, RNA in situ) PMID:12182881
- Mtmr2 (myotubularin related protein 2): (TS28, RNA in situ) PMID:12045210
- Pafah1b2 (platelet-activating factor acetylhydrolase, isoform 1b, subunit 2): (TS28, RNA in situ) PMID:22522921
- Pnck (pregnancy upregulated non-ubiquitously expressed CaM kinase): (TS28, RNA in situ) PMID:17056143
- Smarcd3 (SWI/SNF related BAF chromatin remodeling complex subunit D3): (TS28, RNA in situ) PMID:14701856
- Robo3 (roundabout guidance receptor 3): (TS22, immunohistochemistry) PMID:30697732; (TS22, RNA in situ) PMID:30697732
- Plat (plasminogen activator, tissue): (TS25, RNA in situ) PMID:8801257
- Tnk2 (tyrosine kinase, non-receptor, 2): (TS27, RNA in situ) PMID:16750431; (TS28, RNA in situ) PMID:16750431
- Rgmb (repulsive guidance molecule family member B): (TS24, immunohistochemistry) PMID:23457482; (TS24, RNA in situ) PMID:23457482
- Rbfox3 (RNA binding protein, fox-1 homolog (C. elegans) 3): (TS27, immunohistochemistry) PMID:19217896; (TS28, immunohistochemistry) PMID:1483388
- Pafah1b3 (platelet-activating factor acetylhydrolase, isoform 1b, subunit 3): (TS28, RNA in situ) PMID:22522921
- Foxp1 (forkhead box P1): (TS28, immunohistochemistry) PMID:12687690; (TS28, RNA in situ) PMID:12687690; 2 more
- Med1 (mediator complex subunit 1): (TS28, RNA in situ) PMID:12270043
- Kcnh2 (potassium voltage-gated channel, subfamily H (eag-related), member 2): (TS28, RNA in situ) PMID:14643686
- Bcan (brevican): (TS28, immunohistochemistry) PMID:14550776
- Ebf2 (early B cell factor 2): (TS26, RNA in situ) PMID:20596079; (TS22, RNA in situ) PMID:9389446
- Bsg (basigin): (TS28, RNA in situ) PMID:9572580
- Mef2d (myocyte enhancer factor 2D): (TS27, RNA in situ) PMID:8614558; (TS28, RNA in situ) PMID:8614558
- Neo1 (neogenin): (TS24, RNA in situ) PMID:23457482; (TS24, immunohistochemistry) PMID:23457482
- Cdh22 (cadherin 22): (TS28, RNA in situ) PMID:20723620

Further genes annotated to more specific terms (14):
Igsf21, Ca11, Ca10, Sv2a, Gm40264, Flt3, Tfap2a, Pou3f1, Crot, Oprk1, Stx12, Atoh1, Ca8, Irx3

Structure: deep cerebellar nucleus
Identifier: EMAPA:35272
Parent terms: is a brain nucleus; part of cerebellum gray matter
Child terms with annotated genes: dentate nucleus (18); fastigial nucleus (10); cerebellum interpositus nucleus (11)
